Organism: Homo sapiens
Source: Harmonizome dataset MotifMap Predicted Transcription Factor Targets
Set type: transcription factor
Association: target gene-transcription factor associations predicted using known transcription factor binding site motifs
Measurement: association by computational motif search

Genes (12):
SERPINI1, HSD17B2, PDE4B, KLHL7, NUDT2, SNORD112, CHEK2, C3orf85, ARMCX6, OR10T2, PTPRJ, APIP

Set: GATA-6
